Transcription factor: WIZ (WIZ zinc finger)
Species: Homo sapiens
Database: ChEA3 tissue library, fibroblast
Content: genes co-expressed with the factor in samples of this tissue

Co-expressed genes (300):
CIC, MLLT1, AP2A1, BCL9L, ZDHHC8, CEP170B, SCAF1, ATN1, SKI, PACS1, PRKACA, WDTC1, ZNF865, SELENON, ZMIZ2, CTDNEP1, FURIN, PIP5K1C, INF2, MINK1, GNA11, ARHGDIA, MGAT4B, MAP7D1, GNAI2,
ARHGAP23, TFE3, CDC42BPB, PPP6R1, RAB11FIP3, MGRN1, LRP10, AP2A2, GRINA, ERF, FBRS, PIEZO1, ABCA2, NCOR2, MARK4, LAMP1, SYDE1, GNB2, PPP1R12C, TIMP2, TNRC18, TGFB1, SORBS3, CLSTN1, PLXNB2,
NDST1, LMF2, SLC38A10, NLGN2, MAPKAPK2, EPN1, TLE5, BTBD2, TTYH3, FKBP10, USF2, TMEM259, CIZ1, PPDPF, SLC4A2, PPP1R18, CLPTM1, RAB11FIP5, RIPOR1, CUEDC1, GNB1, NUCB1, PPP1R9B, CARM1, NFIX,
MPRIP, NFE2L1, ACTN4, TLN1, REXO1, MYO9B, ANKRD52, ZNF777, INTS1, CYB5R3, PLEKHM2, TRAF7, DVL3, RAPGEF1, SRC, RAB5C, GSK3A, KIRREL1, TSC22D4, ABL1, MAP4, ERGIC1, KLF16, LASP1, PGAP6,
RIN3, INPPL1, PLXND1, TBC1D9B, NSMF, CTIF, DLGAP4, GNA12, RAB35, FZR1, PRR12, MEF2D, MAN2B2, TESK1, PLBD2, ZYX, HNRNPUL2-BSCL2, PEA15, ANAPC2, MYO1C, ZNF598, SAMD4B, MAST2, PLXNA1, PRKCSH,
ZC3H7B, RRBP1, DLST, CD81, CHPF, BCAR1, MRC2, SDF4, CDC42EP1, ZBTB7B, CHPF2, RAI1, DNAJB2, AKT1S1, UPF1, POFUT2, TMEM184B, ATXN7L3, ZFAND3, PIK3R2, DGKZ, TNPO2, MGAT1, PCNX3, CTSZ,
UBXN6, ULK1, ABR, ZNF358, NIBAN2, CSNK1G2, SEC16A, RARA, TBKBP1, KDELR1, TRIM8, COL1A1, CNOT12, FSCN1, BAG6, SZRD1, NELFB, HDAC7, HNRNPUL1, GPR107, TMEM250, ATXN2L, MEGF8, SUPT6H, GALNT2,
MED25, ABHD17A, MARVELD1, EVI5L, EHBP1L1, CAMTA2, GPC1, PTMS, COL6A2, HSPG2, SLC9A1, SLC2A4RG, SCYL1, GIPC1, IQSEC1, ZBTB47, SH3BP5L, PNPLA6, RAB1B, POLR2A, VASN, MMP14, CTDSP1, LTBP3, CLCN7,
SYMPK, LRFN4, P4HB, SIRPA, LIMK1, COL6A1, PRRC2A, DAPK3, LRP1, DLG4, RPS6KA4, TAOK2, RAVER1, ZNF512B, EHD2, PLXNA3, EML3, DAB2IP, AKT1, SCARF2, U2AF2, MAN2B1, RXRA, LAMB2, DVL1,
TNK2, MICALL1, SBNO2, SH3GL1, HIRA, SMPD1, SEC61A1, KMT2B, EMILIN1, NACC1, SCRIB, ADD1, ZDHHC5, LZTS2, TMEM240, GRK2, SF1, UBTF, ATF6B, GLIS2, BAHCC1, GANAB, EXOC7, CSNK1D, TBC1D10B,
ADGRA2, FOXP4, PKD1, FLNA, PCDHGC3, SYVN1, LENG8, PTPN23, RGP1, MMP2, LZTR1, YKT6, EIF4G1, CHTF8, UBE2Z, BACE1, RABL6, MOGS, ZBTB4, KHSRP, ZSWIM8, LOXL1, PTPA, FBRSL1, AP3D1,
GDI1, CD99L2, TOM1L2, PXN, WASF2, MXRA7, CLIP2, IRAK1, MBOAT7, ZMIZ1, TMEM214, ATP8B2, PPARD, GBF1, TMEM127, AGPAT3, SLC39A7, HNRNPUL2, APP, CD248, ZER1, ANXA6, STRN4, FKBP8, SH3GLB2
